# normal rRNA transcription

Organism: Schizosaccharomyces pombe
Source: PomBase single-locus phenotype annotations

A cellular process phenotype observed in the vegetative growth phase of the life cycle in which transcription of ribosomal DNA into ribosomal RNA occurs to a normal (i.e. indistinguishable from wild type).

Genes whose perturbation gives this phenotype (2):
- ani1 (FKBP-type peptidyl-prolyl cis-trans isomerase): ani1delta (deletion, transcript expression level) PMID:36423630
- top1 (DNA topoisomerase I): top1-701 (unknown, Not assayed or wild type, transcript expression level) PMID:2839305

Identifier: FYPO:0004008
Synonyms: normal rDNA transcription; normal ribosomal RNA transcription; normal rRNA transcription during vegetative growth
Parent terms: is a normal transcription during vegetative growth
